# thyroxine 5-deiodinase activity (GO:0033798)

Organism: Mus musculus
Source: miEAA, GO Annotations indirect mature

microRNAs (4):
- mmu-miR-17-5p
- mmu-miR-297a-5p
- mmu-miR-30e-5p
- mmu-miR-214-3p
